Pure autonomic failure
Homo sapiens, Enrichr library Rare Diseases GeneRIF ARCHS4 Predictions

Set type: genes associated with a disease
Resource: https://www.ncbi.nlm.nih.gov/gene/about-generif

Genes (200):
USP15 CD300LG KIF26A CEBPA SSH2 SLIT3 SNCG C14orf180 MTND5P24 MPP1 ITIH5 SPATA20P1 CTIF PPP3R1 SORL1 ACACB FAM163B FYB1 MBNL3 NPR1 XK SLC8A3 RAMP3 TRIM58 ASAH1
RET DCAF12 GFRA2 HAND2 HERC1 CIDEC CCL14 MARCHF8 TRARG1 TCP11L2 RIPOR2 ABCD2 HEMGN TMEM14EP KCNIP2 SLC6A2 MARCHF11 HAND1 PLAAT5 TWIST1 RAPGEF3 PCOLCE2 FBXO7 MARCHF2 FAM163A
KAT2B RNF10 SLC18A3 GPD1 ADIPOR1 LRATD1 TIMP4 IFIT1B ADIPOQ CFD ANKRD44 PHOX2B GRK3 SLC19A3 DMTN CIDEA PLIN4 GVINP1 MXI1 PRRT4 FABP4 CHAT AHNAK AP000769.1 ATM
DOCK11 HRCT1 ECM2 MGLL LPL TMEM140 LRRK2 FECH CLEC3B MYCBP2 GPR146 MMD ALK EGFL6 DPT SEMA3G ADRA2A SORBS1 CYB561 MRAS CHRNA3 DDX1 THRSP PLAC9 LIPE
NSG2 PNPLA2 AQP7 RETSAT PHOX2A DGAT2 FAM222A MARF1 GPAM MEOX1 TENT5C CHRNB2 WNK1 FOXO4 GSN XKR7 RNF213 RNF11 TNS1 FMOD EML5 EPB41 AGPAT2 GHR TSPAN18
CD36 YOD1 TLX2 CNTFR DOCK8 DEFB132 GSPT1 MCAM HSPB6 CALB2 GYG2 MKRN1 RP5-1052I5.2 FHL1 SLFN14 RBP7 GPIHBP1 CAVIN2 G0S2 UTRN NCOA4 PTPRC ADH1B CYGB RDH5
MTARC1 ITGA7 PIP4K2A SAA1 BNIP3L WDR26 FP325317.1 SLC25A37 LYST PPP1R1A RIOK3 PRKAR2B GOLGA5P1 CYP26B1 IRX6 HSPA12B ARHGAP36 CEP44 LGALS12 PALMD AOC3 ASPNAT ADIRF FOXO3 MAML3
ACSL1 CHRDL1 RGS5 CR1 SHD STRADB FZD4 DBH BTNL9 GYPC BOK TNMD DOK4 UNC5C BCL2L1 THSD7B NBAS SMCHD1 ANTXR1 PLEKHA6 PLXNA4 ALDH2 MIMS2 ANGPTL2 PLIN1
